# bronchiectasis 3

Organism: Xenopus tropicalis
Source: Alliance of Genome Resources disease annotations
Evidence codes: IEA electronic annotation

A bronchiectasis that has material basis in mutation in the gene encoding the gamma subunit of the epithelial sodium channel.

Associated genes (1):
- scnn1g (sodium channel, non voltage gated 1 gamma subunit): implicated via orthology, IEA based on SCNN1G (Hsa)

Identifier: DOID:0080528
Synonyms: BESC3; bronchiectasis with or without elevated sweat chloride 3
Parent terms: is a autosomal dominant disease; is a bronchiectasis
